positive regulation of developmental pigmentation (GO:0048087)
Mus musculus, miEAA, GO Annotations indirect mature

microRNAs (26):
mmu-miR-1187 mmu-miR-15a-5p mmu-miR-16-5p mmu-miR-181a-5p mmu-miR-1904 mmu-miR-195a-5p mmu-miR-204-5p mmu-miR-210-3p mmu-miR-23a-3p mmu-miR-27a-3p mmu-miR-3098-3p mmu-miR-3105-3p mmu-miR-340-5p mmu-miR-34a-5p mmu-miR-429-3p mmu-miR-449a-5p mmu-miR-466a-5p mmu-miR-466d-5p mmu-miR-466e-5p mmu-miR-466i-5p mmu-miR-466k mmu-miR-466l-5p mmu-miR-466p-5p mmu-miR-467a-5p mmu-miR-497a-5p
mmu-miR-503-5p
